Organism: Bos taurus
Source: Gene Ontology annotations
Aspect: biological process
Evidence codes: IBA biological aspect of ancestor; IEA electronic annotation; ISS sequence or structural similarity

Genes annotated directly (4):
- BSCL2: involved in, IEA; ISS; IBA
- PLIN5 (perilipin 5): involved in, IBA; IEA
- PLIN2 (perilipin 2): involved in, IEA; ISS; IBA
- CIDEC (cell death inducing DFFA like effector c): involved in, ISS; IBA; IEA

Genes annotated directly: involved in, IEA (10):
CRY2, FITM1, LDAH, FITM2, LRAT, NRIP1, PLIN3, CRY1, DGAT1, CIDEA

Genes annotated directly: involved in, IBA (4):
APOC4, CD36, CIDEB, LOC518526

Genes annotated directly: involved in, ISS (4):
STAT5B DGAT2 STAT5A ADIG

Further genes annotated to more specific terms (4):
- PISD (phosphatidylserine decarboxylase)
- ZFYVE1 (zinc finger FYVE-type containing 1)
- APOE (apolipoprotein E)
- CDS2 (CDP-diacylglycerol synthase 2)

GO term: lipid storage
The accumulation and maintenance in cells or tissues of lipids, compounds soluble in organic solvents but insoluble or sparingly soluble in aqueous solvents. Lipid reserves can be accumulated during early developmental stages for mobilization and utilization at later stages of development.
Identifier: GO:0019915
Synonyms: lipid retention; retention of lipids; sequestration of lipids; storage of lipids
Parent terms: is a nutrient storage
Child terms with annotated genes: lipid transport involved in lipid storage (1); lipid droplet formation (7)
